Factor: Cbx8 (chromobox 8)
Species: Mus musculus
Database: ChIP-Atlas target genes
Method: ChIP-seq peaks within 1 kb of the transcription start site, averaged over public experiments; at most 1,000 genes are listed

Genes ranked by mean peak score (1000):
Tlx2, Dmbx1, Pfdn4, Cyp24a1, Nr5a1, Prdm14, Tal1, Ubr4, Lhx8, Tlx3, Prdm6, Fam90a1b, Apoo, Sugp2, Armc6, Neurod2, Evx1, Ehmt1, Nup50, Gjc1, Upf1, Psma2, Mrpl32, Rab3gap2, Txnl4a,
Naa12, Fndc3c1, Shox2, Shisa3, Ralyl, Crtc1, Ints13, Fgfr1op2, Sspn, Ebf1, Slc30a3, Srrm1, Sprtn, Exoc8, Pomt1, Barhl1, Aldh1a2, Rab35, Phf12, Alx1, Gfi1, Zbtb41, Ikzf3, Sdf4, Runx3,
B3galt6, Xpo5, Polh, Hnf1b, Sumf2, Tfap2c, Map4k1, Gata2, Eif3k, Sppl2b, Lsm7, Dmrt1, Dync1li1, Yeats4, Saysd1, Olig3, Alas1, Asmt, Nhlh2, Nr2e1, Cdc34, Vgll2, Pola2, Lmo2, Slc9d1,
Dcun1d2, Alkbh5, Hp1bp3, Tubd1, Rps6kb1, Rasgrf1, Hand2, Cc2d1a, Brme1, Actn4, Rock1, Preb, Foxi3, Peli2, Stx12, Pax7, Safb2, Safb, Tfap2b, Zfp638, Tbx2, Srsf1, Mrs2, Tmed4, Mcrs1,
Cpm, Irx1, Otx2, Pitx2, Phox2b, Slc16a14, Wrap73, Tmem170b, Sap18b, Sap18, Cog6, Ipmk, Rad21, Npas4, Hnrnph1, Wipi2, Acaa1a, Mga, Gad1, Klf14, Xkr7, Cux1, Eomes, Tbr1, Mettl22,
Zfp521, Tbx15, Sfmbt2, Cherp, Mlst8, Mtrr, Fastkd3, Sdha, Ccdc127, Barhl2, Hoxa3, Npas3, Satb2, Cep295, Gata6, Egf, Rad23a, Msh4, Ccdc93, Esrra, Cep85, Spg7, Barx2, Zfp12, Skor1,
Tmtc1, Ebf3, Hoxa10, Hinfp, Get1, Snap23, Brap, Acad10, Zbtb21, Sim1, Man1b1, Akap8, Gmcl1, Rab33b, Mmaa, Bpnt1, Esrrb, Bmi1, Eya4, Hoxd13, Slc6a5, 2310033P09Rik, Ccser2, Trp73, Thop1,
Scrt1, Gabra2, Cacnb4, Dhx34, Bcas2, Smarca4, Vdac3, Emx2, Alx3, Rfx4, Isl1, Sae1, Pagr1a, Celsr3, Hoxb6, Bbs2, Atp6v0d1, Eml6, Sall1, Dpf2, Hoxb3, Cisd1, Hsf1, Bop1, Zc3h8,
Sp9, Snrnp70, Lingo4, Pgk1, Hsp90aa1, Ikzf1, Vsx2, Syce1, Pds5b, Ndrg3, Dazap1, Cacng2, Gpr176, Pcgf1, Cxcl12, Hoxb4, Hey1, Chn1, Pax6, Gsc, Zfp800, Tsga10, Ptk2, Gtf3c1, Katnip,
Hmx2, Wdsub1, Rimbp3, Cnpy1, Ripply2, Ppp6r1, Hoxd9, Pdlim3, Anks1b, Leng8, Oasl1, Lhx9, Kash5, Spata18, Herc4, Gnal, Mnx1, Prdm8, Sox6, Tmed3, Osr1, Rapgef6, Coch, Ston1, Ranbp3,
Mrpl45, Abcf3, Tfap2e, Nadk, Hoxc9, Prmt2, Hoxa11, Tbx18, Ndufb10, Specc1l, Rfx6, Eif5a, Prelid3b, Cdt1, Zmym4, Kpna1, Greb1, Zdbf2, Nrn1, Gcfc2, Spag6, Cop1, B4galnt2, Rtbdn, Ints3,
Nr5a2, Cgas, Arpp21, Mpp7, Kbtbd12, Fam98a, Exosc9, Cfap65, Sgcz, Sox17, Hoxc12, Park7, Hlf, Nkx2-1, Ripk4, Penk, Sgta, Iqsec3, Smg9, Rad23b, Cdpf1, Nkx2-4, Mtch2, Slc27a2, Ndnf,
Nptx1, Mbd3, Foxg1, Ankrd26, Pura, Thap12, 2310061I04Rik, Pou2f1, E030030I06Rik, Igf2bp3, Atp7b, Alg11, Hoxc11, Mvd, Tmem106c, Tmem116, Erp29, Foxd1, Arpc1a, Zc3h18, Tsacc, Cct3, Hmx3, Rnf8, Csmd3,
Zfp318, Sfi1, Tm9sf2, Scn1a, Nrxn1, Dsn1, Cdc7, Igf1, Erlin1, Pitx3, Zeb2, Epha3, Dffb, Cep104, Ccdc92, Npy, Spdye4b, Rbak, Fxr2, Mypop, Iqcc, Zfp433, Gm32687, Kctd1, Dmrt3,
Lrrtm3, Cacna1d, Hoxa9, Slc39a10, Pitpnb, Tac1, Hoxd3, Gad2, Garin5a, Emc10, Frmd4a, Vax1, Slc6a20a, Trappc5, Adgrl3, Mbd1, Mecom, Dsp, Pdcd5, Nos2, 3110040N11Rik, Runx2, Lhx2, Tarbp1, Sox10,
Lhx6, Irgq, Glra1, Hhex, Tril, Aacs, Zdhhc17, Hibadh, Tubg1, Retreg3, Mycbp, Sobp, Limch1, Nkx2-2, Ccs, Ccdc87, Fbxo5, Vgf, Hnrnpa1, Cbx5, Capza2, Alg8, Gars1, Kctd13, Chrnb2,
Casp2, Sypl2, Lrrc63, Lcp1, Chmp2a, Gata5, Hcrtr2, Otulin, Zfp536, Magi2, Fgf9, Nova1, Xpa, Sdhaf4, Flt1, Phyhipl, Usp37, Susd6, Cnot9, Grid2, Pgap1, Frat1, Selenot, Polr2b, Noa1,
Zcwpw1, Mepce, Tbx22, Adra1a, Prok2, Prtg, Wipf1, Bend7, Fignl1, Osr2, Smyd3, Eif3a, Npy5r, Runx1t1, Hoxd10, Gldc, Tnfaip6, Zfp664, Hoxa4, Zc3h14, Lhx4, Sez6l2, Asphd1, Tigd5, Eef1d,
Akap1, Pou4f1, Psmc4, Sf3a2, Plekhj1, Kifap3, Sp6, Tcta, Snap47, Rhoa, Npffr2, Jmjd4, Hmgn1, Greb1l, Slc9a2, Magel2, Cyb5r4, Txndc11, Otp, Fgf5, Rabif, Sema6d, Aip, Igfbp5, Fam169a,
Spata31e2, Gnb1l, Gtf2f1, Foxd4, Nkx6-1, Bcl11a, Lrp2, Ctbp1, Tll1, Pde7b, Hoxd8, Cxcr4, Btg3, Mthfd1, Brk1, Hlx, Esrrg, Prpf3, Kctd16, B3galnt2, Ntrk3, Rab14, Nfia, Cbx2, Dgkb,
Usp10, Hspa12a, Eno4, Msh3, Dhfr, Ppp2ca, Rimklb, Fli1, Meox2, Rad51ap1, Ferry3, Uqcrc1, Trim36, Filip1l, Fgf4, Exosc8, Crhr1, Alg5, Hspa9, Bag6, Tia1, Samhd1, Pdgfra, Frzb, Armc8,
Vars2, Zswim5, Rps29, Disp2, Tcf21, Snap25, Rbm20, Zmynd19, Pigz, Lvrn, Gabra1, Cyrib, Parp6, Bcat1, Tbc1d24, Hoxb7, Prdm12, U2af1, Trappc2b, Uchl1, Nr1d2, Ccdc171, Tbx21, Ntm, Banp,
Tmem106b, Selenoi, Prex2, Rab8a, Fnbp4, Elavl2, Hpgd, Cep250, Entpd6, Mlh3, Hoxa7, Grin1, Zfhx4, Oxnad1, Dph3, Colec12, Slc1a2, Ppp1r8, Cbln2, Lrp1b, Lrrtm1, Sptbn2, Nr2f1, Cdh12, Ralbp1,
Lrp11, Fbll1, En1, Suco, Igf2bp1, Htr2c, Fam171b, Fam222b, Duoxa2, Duox2, Pabir1, Yif1a, Krt14, Ccdc92b, Sart1, Rab18, Dlx6, Ntng1, Dlx2, Pgam1, Morc3, Kcna4, Pax2, Zbtb43, Grb10,
Zfp618, Trpa1, Slc16a6, Hif3a, Arsg, Sim2, Sox9, Majin, P4ha1, Trim23, Trappc13, Shld3, Slc1a3, Calm1, Malt1, Irf8, Adgrb3, Shmt2, D930020B18Rik, Cecr2, Unc13a, Tmem250, Mtmr7, Cyp26a1, Ppp1cb,
Pax3, Golga7b, Uspl1, Gon4l, Nwd2, Rgs6, Nlgn1, Igf2, Brinp3, Anapc10, Abce1, Tmem205, Rax, Hoxb5, Chrna5, Ccdc159, Sesn1, Cep57l1, Ndufa13, Ccdc62, Sdccag8, Cep170, Lhx1, Ino80c, Sv2b,
Gtf3a, Adnp, Acp1, Mcph1, Dchs2, Tasor2, Stx1a, Sars1, Ints7, Evx2, Elp6, Dtl, Pccb, Tc2n, Fam181b, Bhlhe22, Rnf38, Lipt2, Katna1, Ca4, Rbpms2, Pappa, Kit, Foxq1, Cdk10,
Tox, Fezf2, Naa40, Lef1, Nefm, Mapk4, Dlg2, Spg11, Haghl, Ccdc78, Rspo3, Mn1, Filip1, Heatr3, Palb2, Dctn5, Mapk7, Grm3, Mapk8ip2, Ints14, Gstt2, Zfp804a, Prim1, Gja10, Xtbd1,
Smim11, U2af2, Lepr, Dnmt3a, Asb8, Ndel1, BC048403, Map2k7, Tmem178, Nptx2, Taf1a, Tfap2a, Krtap10-33, Npm1, Mink1, Pde8a, Celf4, Hmx1, Dpy19l2, Camsap2, Tph2, Mpped2, Mbtps1, Khdrbs1, Spring1,
Rnft2, Ddx46, Sall4, Mis18a, Repin1, Insm1, Gpr19, Snw1, Mthfsd, Kctd5, Ccdc166, Arhgef7, Spty2d1, Oard1, Nfya, Agtr1a, Wdr12, Tmem127, Ciao1, Carf, B230219D22Rik, Shroom3, Tmx3, Fgf3, Chid1,
Chgb, Rph3a, Wbp2nl, Kcnj8, Vapb, Syt10, Dlx3, Cacna1a, Smu1, Fgf15, Ap3b2, Gorasp2, Flt4, Zfyve16, Gpm6a, Cox6a1, Rictor, Fezf1, Lgi1, Ppib, Atg5, Ube2s, Tomm20, Zfp944, Zfp758,
Pelo, Nae1, Kirrel3, Csnk1a1, Ca7, AU041133, Col19a1, Sowahd, Slc26a4, Gfod2, Dnajc6, Bicdl1, Avpr1a, Sidt1, S1pr1, Cpsf1, Cltc, Clgn, Mydgf, Potefam3a, Fign, Cox5b, Nkx2-9, H2bc14, Dlgap2,
Prr5l, Megf8, Atp5f1d, Spry4, Gm13889, Tbca, Calm3, Slc24a2, Gsx1, Igfbp2, Pbld2, Hnrnph3, Foxd2, Ccdc194, Rbms3, Onecut2, Potefam3b, Potefam3e, Haspin, Eid1, Atp1a3, Prex1, Lig4, Romo1, Nfs1,
Fgf12, Rnf182, Ddx43, Rab23, Fras1, Tsr3, Stk38, Gnptg, Ccnl1, Acp2, Sulf1, Dkk1, Vps33a, Kcnk2, Gbx1, Galnt3, Siah3, Sfrp1, Rgcc, Knl1, Eapp, Ctnnb1, Sec23ip, Naa50, Mrpl44,
Atp6v1a, Npy2r, Lrrc10b, Txnip, Mdga2, Foxa2, Edn1, Apc, Rtn4rl2, Olig2, Necab1, Aifm1, Wdr36, Kdm4c, Ap1g1, Abcf1, 2610042L04Rik, Smim32, Csrnp3, Rgl1, Mknk2, Marchf4, Cd47, Ccdc12, Ap1s2,
Washc2, Vps13a, Mknk1, Foxf2, Ebf2, Celf6, Scaf8, Pex3, Ntf3, Med17, Gdf6, Chrm2, Bcl7b, Akain1, Adat2, Wdr20, Egflam, Rbpms, Guf1, H2-T7, Cep85l, Zbtb17, Tpp1, Slc9a1, Mtf2,
Marchf8, Pdss1, Hoxc4, H2-DMa, Gjb2, Foxe3, Brd2, Rprml, Ist1, Hapln1, Enpp2, Pex5l, Pcdh17, Myo1d, Cebpa, Birc2, Tent4a, Stk33, Kcng3, Dux, Cacng3, Alkbh3, Zbed4, Pkp2, Mrpl39,
Jhy, Gsx2, Fam151b, Calm2, Septin2, Pcnx3, Mok, Map3k11, Hdlbp, Nploc4, Isl2, Thsd7a, Neurog1, Mest, Hjurp, Eef1akmt1, Asb4, A730008H23Rik, Nup54, Tnfrsf19, Mrpl54, Kdm3b, D3Ertd751e, Six6, Erg,
Enpp1, Maged1, Hoxb9, Gprin1, Wdr45b, Uncx, Osbpl6, Tbc1d7, Slitrk5, Polr2a, Maco1, Kdm3a, Hecw2, Entrep2, Cyp51, Slc6a4, Slc16a12, Pcsk1, Nceh1, Mcoln1, Gfra1, Dmrta1, Adprs, Vcpip1, Copg1,
Kirrel2, Fgfr3, Fgf10, Mrps26, Man2c1, Zar1, Tatdn3, Pcsk5, Nsl1, Gm2237, Zkscan16, Paip2, Kcnh7, Gtf3c6, Grm8, Arxes2, Cdk7, Zbtb44, Chmp7, Ccdc91, Wipf2, Mterf1a, Slc25a3, Entrep1, Esx1
